GO term: phospholipid transport
Species: Bos taurus
Database: Gene Ontology annotations
Description: The directed movement of phospholipids into, out of or within a cell, or between cells, by means of some agent such as a transporter or pore. Phospholipids are any lipids containing phosphoric acid as a mono- or diester.
Identifier: GO:0015914
Parent terms: is a lipid transport; is a organophosphate ester transport
Child terms with annotated genes: phospholipid transfer to membrane (2); aminophospholipid transport (6); phospholipid efflux (15); phospholipid translocation (41); lysophospholipid transport (2); intermembrane phospholipid transfer (4); ceramide 1-phosphate transport (6)
Aspect: biological process
Evidence codes: IBA biological aspect of ancestor; IEA electronic annotation; ISS sequence or structural similarity

Genes annotated directly (5):
- MTTP (microsomal triglyceride transfer protein): involved in, IEA; ISS
- PCTPC (phosphatidylcholine transfer protein C): involved in, ISS
- PRELID3B (PRELI domain containing 3B): involved in, IBA
- PRELID2 (PRELI domain containing 2): involved in, IBA
- PRELID1 (PRELI domain containing 1): involved in, IEA; IBA

Genes annotated directly: involved in, IEA (33):
ATP8A2, LOC536660, LOC112441535, ATP10D, PITPNC1, ATP8B1, PITPNA, ATP11A, PITPNM1, ATP9B, PITPNM2, ESYT1, OSBPL5, TMEM63B, LDLR, LOC516849, ATP8B2, ATP10A, ATP10B, SCP2, ATP11B, OSBPL2, OSBP, ATP8A1, PRELID3A,
ABCA3, ATP8B3, ATP8B4, PITPNB, ATP11C, SCARB1, ATP9A, PITPNM3

Further genes annotated to more specific terms (52):
GLTP, ANO3, PLSCR5, OSBPL10, APOA4, XKR4, GLTPD2, ABCB1, CLPTM1L, ABCA1, LOC100847317, ANO4, CERT1, STARD7, VDAC2, ATG9A, ELSPBP1, APOE, XKR6, SLC66A2, PLSCR3, ABCG1, BSP3, BSP5, BSP1,
APOA1, ATG9B, APOA2, LOC100299268, SCARB2, PLSCR1, TRPC5, ABCA12, CDC50A, XKR8, PLSCR4, ABCA7, CDC50C, ABCB4, VAT1, ABCA4, SERINC2, VMP1, PLEKHA8, XKR7, MFSD2A, SERINC3, PLSCR2, SPNS1, OSBPL9,
CDC50B, CPTP
